Stocco Dos Santos type X-linked intellectual disability
Rattus norvegicus, Rat Genome Database disease ontology annotations

A syndromic X-linked intellectual disability characterized by severe intellectual disability, hyperactivity, language delay, congenital hip luxation, short stature, kyphosis and recurrent respiratory infections that has material basis in mutation in the SHROOM4 gene on chromosome Xp11.22.

Identifier: DOID:0112126
Synonyms: mental retardation, Stocco dos Santos type; MRXSDS; SDSX; Stocco dos Santos Syndrome; Stocco dos Santos X-linked mental retardation syndrome; syndromic X-linked intellectual developmental disorder, Stocco dos Santos type
Parent terms: is a syndromic X-linked intellectual disability; is a syndrome
Evidence codes: ISO sequence orthology

Genes annotated directly (1):
- Shroom4 (shroom family member 4): ISO from ClinVar PMID:16249884
